# vinorelbine

Organism: Homo sapiens
Source: DrugCentral

Targets (11):
- CYP3A4 (cytochrome P450 family 3 subfamily A member 4): pIC50 6; enzyme
- TACR2 (tachykinin receptor 2): pKi 6.271; gpcr
- TUBB (tubulin beta class I): inhibitor; mechanism of action; tumour-associated antigen
- TUBB1 (tubulin beta 1 class VI): inhibitor; mechanism of action; tumour-associated antigen
- TUBB2A (tubulin beta 2A class IIa): inhibitor; mechanism of action; tumour-associated antigen
- TUBB2B (tubulin beta 2B class IIb): inhibitor; mechanism of action; tumour-associated antigen
- TUBB3 (tubulin beta 3 class III): inhibitor; mechanism of action; tumour-associated antigen
- TUBB4A (tubulin beta 4A class IVa): inhibitor; mechanism of action; tumour-associated antigen
- TUBB4B (tubulin beta 4B class IVb): inhibitor; mechanism of action; tumour-associated antigen
- TUBB6 (tubulin beta 6 class V): inhibitor; mechanism of action; tumour-associated antigen
- TUBB8 (tubulin beta 8 class VIII): inhibitor; mechanism of action; tumour-associated antigen
